Organism: Homo sapiens
Source: Enrichr library Orphanet Augmented 2021
Set type: genes associated with a disease
Resource: http://www.orphadata.org/

Genes (101):
- ADCY6 (adenylate cyclase 6)
- GRB7 (growth factor receptor bound protein 7)
- CD276 (CD276 molecule)
- KRT8 (keratin 8)
- EPHA2 (EPH receptor A2)
- CCND1 (cyclin D1)
- TEAD3 (TEA domain transcription factor 3)
- TMEM54 (transmembrane protein 54)
- SCARA3 (scavenger receptor class A member 3)
- MAPK15 (mitogen-activated protein kinase 15)
- CASKIN2 (CASK interacting protein 2)
- MTSS2 (MTSS I-BAR domain containing 2)
- CCN1 (cellular communication network factor 1)
- TJP1 (tight junction protein 1)
- CDC42BPB (CDC42 binding protein kinase beta)
- LAMB2 (laminin subunit beta 2)
- MAGI1 (membrane associated guanylate kinase, WW and PDZ domain containing 1)
- EGFR (epidermal growth factor receptor)
- HSPG2 (heparan sulfate proteoglycan 2)
- BCAM (basal cell adhesion molecule (Lutheran blood group))
- JAG2 (jagged canonical Notch ligand 2)
- CTTN (cortactin)
- CTNND1 (catenin delta 1)
- ERBB2 (erb-b2 receptor tyrosine kinase 2)
- EPN2 (epsin 2)
- CEP170B (centrosomal protein 170B)
- SEZ6L2 (seizure related 6 homolog like 2)
- PPP1R26 (protein phosphatase 1 regulatory subunit 26)
- PTPRF (protein tyrosine phosphatase receptor type F)
- DLG5 (discs large MAGUK scaffold protein 5)
- RHBDF1 (rhomboid 5 homolog 1)
- TMEM132A (transmembrane protein 132A)
- FAT1 (FAT atypical cadherin 1)
- DDR1 (discoidin domain receptor tyrosine kinase 1)
- RBFOX2 (RNA binding fox-1 homolog 2)
- TEAD4 (TEA domain transcription factor 4)
- PAK4 (p21 (RAC1) activated kinase 4)
- BCAR1 (BCAR1 scaffold protein, Cas family member)
- AMOTL2 (angiomotin like 2)
- LRP5 (LDL receptor related protein 5)
- SEMA3F (semaphorin 3F)
- GPC1 (glypican 1)
- YAP1 (Yes1 associated transcriptional regulator)
- GTF2IRD1 (GTF2I repeat domain containing 1)
- PTPN21 (protein tyrosine phosphatase non-receptor type 21)
- IGSF3 (immunoglobulin superfamily member 3)
- FGFR3 (fibroblast growth factor receptor 3)
- SPTBN2 (spectrin beta, non-erythrocytic 2)
- DOCK6 (dedicator of cytokinesis 6)
- PLXNA1 (plexin A1)
- DAB2IP (DAB2 interacting protein)
- GNA11 (G protein subunit alpha 11)
- PLEKHG5 (pleckstrin homology and RhoGEF domain containing G5)
- BOK (BCL2 family apoptosis regulator BOK)
- EPHB4 (EPH receptor B4)
- PACSIN3 (protein kinase C and casein kinase substrate in neurons 3)
- PCDH1 (protocadherin 1)
- ID1 (inhibitor of DNA binding 1)
- PLXNB1 (plexin B1)
- EPB41L1 (erythrocyte membrane protein band 4.1 like 1)
- SDC1 (syndecan 1)
- GNG12 (G protein subunit gamma 12)
- CNOT12 (CCR4-NOT transcription complex subunit 12)
- S100A16 (S100 calcium binding protein A16)
- COL4A5 (collagen type IV alpha 5 chain)
- ARHGEF16 (Rho guanine nucleotide exchange factor 16)
- INPP5J (inositol polyphosphate-5-phosphatase J)
- CDR2L (cerebellar degeneration related protein 2 like)
- LAMB1 (laminin subunit beta 1)
- ZNF205 (zinc finger protein 205)
- JUP (junction plakoglobin)
- AGRN (agrin)
- NR2F6 (nuclear receptor subfamily 2 group F member 6)
- NHERF2 (NHERF family PDZ scaffold protein 2)
- PCGF2 (polycomb group ring finger 2)
- LAMA5 (laminin subunit alpha 5)
- ARHGAP39 (Rho GTPase activating protein 39)
- FKBP10 (FKBP prolyl isomerase 10)
- NR2F2 (nuclear receptor subfamily 2 group F member 2)
- NHSL3 (NHS like 3)
- PTPRU (protein tyrosine phosphatase receptor type U)
- CARD10 (caspase recruitment domain family member 10)
- TEAD2 (TEA domain transcription factor 2)
- SIX5 (SIX homeobox 5)
- VWA1 (von Willebrand factor A domain containing 1)
- LRIG3 (leucine rich repeats and immunoglobulin like domains 3)
- SH3BP4 (SH3 domain binding protein 4)
- C1orf226 (chromosome 1 open reading frame 226)
- GLIS2 (GLIS family zinc finger 2)
- TEAD1 (TEA domain transcription factor 1)
- KIAA1217 (KIAA1217)
- MMP15 (matrix metallopeptidase 15)
- PKP3 (plakophilin 3)
- FASN (fatty acid synthase)
- OBSL1 (obscurin like cytoskeletal adaptor 1)
- ITGB4 (integrin subunit beta 4)
- ARHGEF17 (Rho guanine nucleotide exchange factor 17)
- FLNB (filamin B)
- DAG1 (dystroglycan 1)
- RTKN (rhotekin)
- PLEKHH3 (pleckstrin homology, MyTH4 and FERM domain containing H3)

Gene set: LAMA5-related multisystemic syndrome ORPHA:521450
